polymyositis
Homo sapiens, Rat Genome Database disease ontology annotations

A myositis that is characterized by muscle weakness affecting both sides of your body.

Identifier: DOID:0080745
Synonyms: idiopathic polymyositis; Multiple Myositis; Myositides, Multiple; polymyositides; polymyositis ossificans
Parent terms: is a autoimmune disease of musculoskeletal system; is a primary immunodeficiency disease; is a myositis
Child terms with annotated genes: dermatomyositis (41)
Evidence codes: EXP inferred from experiment; IAGP association of genotype and phenotype; IDA direct assay; IEP expression pattern; ISO sequence orthology

Genes annotated directly (20):
- TNFRSF1B (TNF receptor superfamily member 1B): severity, IEP PMID:11055823
- PMS1 (PMS1 homolog 1, mismatch repair system component): IDA PMID:15856462
- CCR2 (C-C motif chemokine receptor 2): IEP PMID:15772970
- TNF (tumor necrosis factor): EXP from CTD PMID:7979221
- TNFRSF1A (TNF receptor superfamily member 1A): severity, IEP PMID:11055823
- ROBO1 (roundabout guidance receptor 1): IEP PMID:32213157
- IL4 (interleukin 4): IEP PMID:19953283
- IL1B (interleukin 1 beta): EXP from CTD PMID:7979221
- HGF (hepatocyte growth factor): disease progression, IEP PMID:8952317
- MMP9 (matrix metallopeptidase 9): IEP PMID:11157561
- IL18 (interleukin 18): IEP PMID:20601655
- CYP27B1 (cytochrome P450 family 27 subfamily B member 1): EXP from CTD PMID:20427501
- ELN (elastin): IDA PMID:12643515
- STAT4 (signal transducer and activator of transcription 4): susceptibility, IAGP PMID:24632671
- IL6 (interleukin 6): EXP from CTD PMID:7979221
- IL1A (interleukin 1 alpha): EXP from CTD PMID:7979221
- IFNG (interferon gamma): IEP PMID:19953283
- MMP1 (matrix metallopeptidase 1): ISO PMID:11157561
- CX3CL1 (C-X3-C motif chemokine ligand 1): IEP PMID:22394569
- SLIT2 (slit guidance ligand 2): IEP PMID:32213157

Further genes annotated to more specific terms (26):
- ANGPTL2 (angiopoietin like 2)
- C2 (complement C2)
- C3 (complement C3)
- C9 (complement C9)
- CD36 (CD36 molecule (CD36 blood group))
- CD40 (CD40 molecule)
- CD40LG (CD40 ligand)
- CFB (complement factor B)
- DOCK11 (dedicator of cytokinesis 11)
- FAS (Fas cell surface death receptor)
- GSTM1 (glutathione S-transferase mu 1)
- HAVCR2 (hepatitis A virus cellular receptor 2)
- HLA-B (major histocompatibility complex, class I, B)
- HLA-DQA1 (major histocompatibility complex, class II, DQ alpha 1)
- IKBKG (inhibitor of nuclear factor kappa B kinase regulatory subunit gamma)
- LTA (lymphotoxin alpha)
- MBL2 (mannose binding lectin 2)
- OTULIN (OTU deubiquitinase with linear linkage specificity)
- PSMB8 (proteasome 20S subunit beta 8)
- SERPINA1 (serpin family A member 1)
- THBD (thrombomodulin)
- TLR2 (toll like receptor 2)
- TLR4 (toll like receptor 4)
- TLR9 (toll like receptor 9)
- TNFRSF13B (TNF receptor superfamily member 13B)
- VDR (vitamin D receptor)
